microtubule-based movement
Danio rerio, Gene Ontology annotations

A microtubule-based process that results in the movement of organelles, other microtubules, or other cellular components. Examples include motor-driven movement along microtubules and movement driven by polymerization or depolymerization of microtubules.

Identifier: GO:0007018
Parent terms: is a microtubule-based process
Child terms with annotated genes: cilium movement (87); transport along microtubule (64); establishment of mitochondrion localization, microtubule-mediated (8); microtubule sliding (2)
Aspect: biological process
Evidence codes: IBA biological aspect of ancestor; IEA electronic annotation; IMP mutant phenotype

Genes annotated directly (1):
- rpgrb (retinitis pigmentosa GTPase regulator b): acts upstream of or within, IMP PMID:19955120

Genes annotated directly: involved in, IEA (55):
dnah1, dnah10, dnah12, dnah2, dnah3, dnah5, dnah5l, dnah6, dnah7, dnah9, dnah9l, dnhd1, dync1i1a, dync1i1b, dync1i2a, dync1i2b, dync2h1, kif11, kif13a, kif14, kif15, kif16ba, kif16bb, kif17, kif19,
kif1aa, kif1ab, kif1b, kif1ca, kif20bb, kif21b, kif26aa, kif26ab, kif26ba, kif26bb, kif28, kif3a, kif3ca, kif5aa, kif5ab, kif5ba, kif5bb, kif5c, kif6, kif9, kifc1, kifc3, kifl, ktn1, si:cabz01066312.1,
si:ch211-257p13.3, si:ch73-375g18.1, si:dkey-233k19.3, si:dkey-26i13.8, stard9

Genes annotated directly: involved in, IBA (4):
- dynlt1b (dynein light chain Tctex-type 1b)
- dynlt2b (dynein light chain Tctex-type 2B)
- dynlt5 (dynein light chain Tctex-type family member 5)
- kifap3b (kinesin-associated protein 3b)

Genes annotated directly: involved in, IEA; IBA (16):
cenpe, dync1li1, dync1li2, kif13ba, kif13bb, kif20a, kif20ba, kif21a, kif22, kif23, kif25, kif2a, kif2c, kif3b, kif3cb, kif7

Further genes annotated to more specific terms (126):
lrrc23, ak9, tekt1, cep131, ift74, ofd1, rfx3, ttc29, cfap298, trim46b, tmc5, yif1b, ttc21a, tmem201, arl8a, ropn1l, wdr35, mgarpb, drc9, rhot1a, ift70, ndel1a, meig1, rhot2, vezt,
trpv1, pafah1b1b, afg1lb, arl8ba, vamp7, ruvbl1, ttc21b, bicdl2, tekt3, ift20, dync2i1, tmem67, dync2li1, rsph4a, spa17, stau2, ttc12, spag8, daw1, dnai2b, pafah1b1a, clstn1, ift172, dzip1, cfap221,
cep70, ccdc40, kifbp, cfap53, ift46, bicdl1, mgarpa, trim46a, dtnbp1a, psen2, tmem108, htt, aftphb, odad4, clxn, cfap157, dnaaf2, ruvbl2, tekt4, tulp3, efhb, ift54, poc1b, ccdc39, mfn2,
ift56, tpgs1, ift122, dnaaf11, si:ch211-235m3.5, ttll1, ndel1b, dnai4, pierce1, ift88, tp53bp2b, arl8bb, spast, odad3, trak1a, zbbx, myo1d, drc4, cfap107, iqub, cfap46, arhgap21b, gle1, cfap65, ift57,
cfap61, ippk, armc2, ttll6, cfap206, ccdc57, ift140, borcs5, cyb5d1, mettl3, arhgef18b, nme5, mcamb, ocrl, rsph9, tmem218, cfap68, cfap43, wdr19, dctn2, foxj1a, cfap20, ttll3, drc7, arhgef11,
kcnip1a
